inositol-3,5-bisdiphosphate-2,3,4,6-tetrakisphosphate 5-diphosphatase activity
Rattus norvegicus, Gene Ontology annotations

Catalysis of the reaction: 3,5-bisdiphospho-1D-myo-inositol 2,3,4,6-tetrakisphosphate + H2O = 3-diphospho-1D-myo-inositol 1,2,4,5,6-pentakisphosphate + phosphate + 2 H+.

Identifier: GO:0052848
Parent terms: is a inositol bisdiphosphate tetrakisphosphate diphosphatase activity
Aspect: molecular function
Evidence codes: EXP inferred from experiment; IEA electronic annotation; ISO sequence orthology

Genes annotated directly (2):
- Nudt3 (nudix hydrolase 3): enables, EXP PMID:9822604; IEA; ISO
- Nudt4 (nudix hydrolase 4): enables, IEA
